Gene set: Kidney-L2-Peritubular Capilary Endothelial
Species: Homo sapiens
Database: Enrichr library Azimuth 2023
Set type: marker genes of a cell type
Resource: https://azimuth.hubmapconsortium.org/

Genes (9):
- ADGRL4 (adhesion G protein-coupled receptor L4)
- CEACAM1 (CEA cell adhesion molecule 1)
- EGFL7 (EGF like domain multiple 7)
- EML1 (EMAP like 1)
- FLT1 (fms related receptor tyrosine kinase 1)
- GPM6A (glycoprotein M6A)
- NOSTRIN (nitric oxide synthase trafficking)
- PLVAP (plasmalemma vesicle associated protein)
- TEK (TEK receptor tyrosine kinase)
